Organism: Caenorhabditis elegans
Source: Gene Ontology annotations
Aspect: molecular function
Evidence codes: IDA direct assay

Genes annotated directly (1):
- ndx-8 (Peroxisomal coenzyme A diphosphatase ndx-8): enables, IDA PMID:11943069

GO term: succinyl-CoA hydrolase activity
Catalysis of the reaction: H2O + succinyl-CoA = CoA + H+ + succinate.
Identifier: GO:0004778
Parent terms: is a acyl-CoA hydrolase activity
